Gene list: GOBP_RESPONSE_TO_INSULIN_LIKE_GROWTH_FACTOR_STIMULUS
Species: Mus musculus
Database: MSigDB 2026.2.Mm, GO biological process
Description: response to insulin-like growth factor stimulus
Exact source: GO:1990418

Members (5):
Akt1, Bace1, Casp3, Phex, Xbp1
